Organism: Homo sapiens
Source: MSigDB 2026.2.Hs, GO biological process

Members (76):
- SALL1 (spalt like transcription factor 1)
- SMO (smoothened, frizzled class receptor)
- NPNT (nephronectin)
- HES1 (hes family bHLH transcription factor 1)
- PRICKLE1 (prickle planar cell polarity protein 1)
- GDNF (glial cell derived neurotrophic factor)
- COL4A1 (collagen type IV alpha 1 chain)
- FGF2 (fibroblast growth factor 2)
- POU3F3 (POU class 3 homeobox 3)
- LGR4 (leucine rich repeat containing G protein-coupled receptor 4)
- OSR1 (odd-skipped related transcription factor 1)
- TGFB1 (transforming growth factor beta 1)
- SHH (sonic hedgehog signaling molecule)
- AQP1 (aquaporin 1 (Colton blood group))
- CITED1 (Cbp/p300 interacting transactivator with ED-rich tail 1)
- SLC22A6 (solute carrier family 22 member 6)
- AGT (angiotensinogen)
- PROM1 (prominin 1)
- LIF (LIF interleukin 6 family cytokine)
- BMP2 (bone morphogenetic protein 2)
- CALB1 (calbindin 1)
- SOX9 (SRY-box transcription factor 9)
- DLL1 (delta like canonical Notch ligand 1)
- IRX2 (iroquois homeobox 2)
- BMP4 (bone morphogenetic protein 4)
- KLHL3 (kelch like family member 3)
- MTSS1 (MTSS I-BAR domain containing 1)
- AGTR2 (angiotensin II receptor type 2)
- PAX2 (paired box 2)
- GPC3 (glypican 3)
- SIX4 (SIX homeobox 4)
- FOXD1 (forkhead box D1)
- NOTCH2 (notch receptor 2)
- HOXB7 (homeobox B7)
- SOX8 (SRY-box transcription factor 8)
- GATA3 (GATA binding protein 3)
- GREM1 (gremlin 1, DAN family BMP antagonist)
- MYC (MYC proto-oncogene, bHLH transcription factor)
- NOTCH1 (notch receptor 1)
- NOG (noggin)
- SLC22A1 (solute carrier family 22 member 1)
- WNT11 (Wnt family member 11)
- JAG1 (jagged canonical Notch ligand 1)
- CTNNB1 (catenin beta 1)
- PKD1 (polycystin 1, transient receptor potential channel interacting)
- HOXD11 (homeobox D11)
- HS3ST3B1 (heparan sulfate-glucosamine 3-sulfotransferase 3B1)
- ACAT1 (acetyl-CoA acetyltransferase 1)
- IRX1 (iroquois homeobox 1)
- TACSTD2 (tumor associated calcium signal transducer 2)
- WT1 (WT1 transcription factor)
- SIX2 (SIX homeobox 2)
- PKD2 (polycystin 2, transient receptor potential cation channel)
- TMEM59L (transmembrane protein 59 like)
- WNT7B (Wnt family member 7B)
- TCF21 (transcription factor 21)
- PAX8 (paired box 8)
- SIX1 (SIX homeobox 1)
- MEF2C (myocyte enhancer factor 2C)
- WNK4 (WNK lysine deficient protein kinase 4)
- TFAP2B (transcription factor AP-2 beta)
- HOXA11 (homeobox A11)
- FGF1 (fibroblast growth factor 1)
- AQP11 (aquaporin 11)
- VEGFA (vascular endothelial growth factor A)
- HS3ST3A1 (heparan sulfate-glucosamine 3-sulfotransferase 3A1)
- MAGED1 (MAGE family member D1)
- STAT1 (signal transducer and activator of transcription 1)
- CD24 (CD24 molecule)
- IRX3 (iroquois homeobox 3)
- UMOD (uromodulin)
- KIF26B (kinesin family member 26B)
- HES5 (hes family bHLH transcription factor 5)
- HEYL (hes related family bHLH transcription factor with YRPW motif like)
- HNF1B (HNF1 homeobox B)
- LHX1 (LIM homeobox 1)

Gene set: GOBP_RENAL_TUBULE_DEVELOPMENT
renal tubule development
Exact source: GO:0061326
